Organism: Candida albicans SC5314
Source: Gene Ontology annotations
Aspect: biological process
Evidence codes: IEA electronic annotation

Genes annotated directly (1):
- RSP5 (NEDD4 family E3 ubiquitin-protein ligase): acts upstream of or within, IEA

GO term: negative regulation of L-leucine import across plasma membrane
Any process that stops, prevents or reduces the frequency, rate or extent of L-leucine import across plasma membrane.
Identifier: GO:1905533
Synonyms: down regulation of L-leucine import into cell; down-regulation of L-leucine import into cell; downregulation of L-leucine import into cell; negative regulation of L-leucine import into cell
Parent terms: is a negative regulation of organic acid transport; is a negative regulation of transmembrane transport; is a negative regulation of amino acid transport; is a regulation of L-leucine import across plasma membrane
Regulates: negatively regulates L-leucine import across plasma membrane
